Organism: Homo sapiens
Source: Harmonizome dataset HPO Gene-Disease Associations
Set type: phenotype
Association: gene-phenotype associations by mapping disease genes to disease phenotypes
Measurement: association by data aggregation

Genes (228):
PRDM16, ACVR1, BRIP1, MASP1, BUB3, WDR19, VPS13B, NRAS, SH3PXD2B, CEP57, RAF1, ATRIP, IFT43, RFC2, SRCAP, COL11A1, KCNJ2, FANCA, FANCE, AKT1, BMP2, KAT6B, SALL1, MAPK1, RAD51C,
SMOC1, PQBP1, STUB1, BLM, FGFR2, ZC4H2, GDF5, NSUN2, CDT1, B3GLCT, FGD1, TBX4, SNRPN, PAX1, TCTN3, CLCF1, KIF7, CPAP, KCNAB2, PCNT, PTH1R, SOS1, SMC3, IFT122, CANT1,
PALB2, TBX2, SLC26A2, OFD1, FANCG, EVC, PAX3, NOG, GCK, ROR2, RIT1, RAI1, SLX4, LMX1B, RNF216, AMER1, ABCC8, DPAGT1, RBM8A, GPC3, CNTN4, TP63, ALG3, RBBP8, HOXD13,
CRKL, SHANK3, CHL1, SULF1, H19, PUF60, SATB2, HDAC4, JAG1, GJA1, KRAS, RB1, G6PC3, FLNB, SHH, ANKRD11, RBM10, PAFAH1B1, EFNB1, GABRD, FLII, CCNQ, PNPLA6, EVC2, EZH2,
EBP, GTF2IRD1, HMGA2, LIMK1, BCR, IL11RA, TFAP2B, ITCH, FANCC, CUL7, PTEN, ARID1B, KPTN, SF3B4, FGFR3, IGF1, CITED2, FNBP4, TBX15, TRPV4, GDF1, GTF2I, LMBR1, CREBBP, BRCA2,
CCDC8, BUB1, TRPS1, ESCO2, CDC6, FGF10, FANCF, BAZ1B, MKS1, SLC29A3, SMAD4, FLNA, NAA10, SIX6, TWIST1, SMC1A, NKX2-5, BRAF, HOXA11, CRBN, IHH, EIF4A3, L1CAM, UBR1, EMG1,
KIFBP, TCF4, GATA4, MBD5, RAD21, C12orf57, STAMBP, BMP4, LIG4, PIK3R1, GJA5, BMPR1B, SLC2A10, ALX3, RAB23, ELN, FANCD2, CHD7, SKI, FAT4, FANCL, IGF1R, PIGL, WDR35, GATA6,
PITX1, TFAP2A, KCNJ11, GATA5, SLCO5A1, WNT5A, FANCM, ORC4, ERCC4, HDAC8, SCARF2, YWHAE, ORC1, SHOX, BCOR, LEMD3, DCHS1, HOXA13, ZFPM2, KMT2A, BPNT2, PTPN11, ATR, BUB1B, INS,
CD96, ORC6, XYLT1, POC1A, FANCB, ATRX, GPC4, RAB18, NDN, A2ML1, MED12, FANCI, SPART, HIC1, RNU4ATAC, TBL2, SEMA3E, PHGDH, CHRNA7, LMNA, WNT7A, OBSL1, PIEZO2, NIPBL, CLIP2,
TBX1, SIM1, CEP152

Set: clinodactyly
An angulation of a digit at an interphalangeal joint in the plane of the palm (finger) or sole (toe). (Human Phenotype Ontology, HP_0030084)
Link: http://compbio.charite.de/hpoweb/showterm?id=HP:0030084
